# Decreased vibratory sense

Organism: Homo sapiens
Source: DisGeNET, all sources
Class: Finding

Score 0.1 to 0.3 (33):
- TPP1 (tripeptidyl peptidase 1)
- FGF14 (fibroblast growth factor 14)
- FXN (frataxin)
- GARS1 (glycyl-tRNA synthetase 1)
- MAG (myelin associated glycoprotein)
- ATXN3 (ataxin 3)
- MPV17 (mitochondrial inner membrane protein MPV17)
- MT-TE (mitochondrially encoded tRNA glutamic acid)
- NEFH (neurofilament heavy chain)
- POLG (DNA polymerase gamma, catalytic subunit)
- ATXN1 (ataxin 1)
- ATXN2 (ataxin 2)
- ATXN8OS (ATXN8 opposite strand lncRNA)
- SPTBN2 (spectrin beta, non-erythrocytic 2)
- XPA (XPA, DNA damage recognition and repair factor)
- CYP7B1 (cytochrome P450 family 7 subfamily B member 1)
- MFN2 (mitofusin 2)
- SLC25A15 (solute carrier family 25 member 15)
- SPART (spartin)
- ZFYVE26 (zinc finger FYVE-type containing 26)
- PLEKHG4 (pleckstrin homology and RhoGEF domain containing G4)
- SACS (sacsin molecular chaperone)
- BSCL2 (BSCL2 lipid droplet biogenesis associated, seipin)
- ATL1 (atlastin GTPase 1)
- SAR1B (secretion associated Ras related GTPase 1B)
- QRICH1 (glutamine rich 1)
- TWNK (twinkle mtDNA helicase)
- REEP1 (receptor accessory protein 1)
- C19orf12 (chromosome 19 open reading frame 12)
- NIPA1 (NIPA magnesium transporter 1)
- VPS37A (VPS37A subunit of ESCRT-I)
- BEAN1 (brain expressed associated with NEDD4 1)
- ATXN8 (ataxin 8)

UMLS: C1295585
